# cardiac myofibril assembly

Organism: Danio rerio
Source: FishEnrichr library Phenotype GeneRIF Predicted zscore
Set type: genes predicted for the term from their co-expression with genes already linked to it

Genes (82):
actc2 actn3a akt2 ascl1b atp1a2a boc capzb cav1 cav3 cdh2 cdon chrnd col11a2 col18a1a col1a1b col4a5 col4a6 cxcl12b dmd dtnba egfl6 flncb fras1 frem3 fzd2
gamt gapdh gatm gja2 gpib hoxb8a hoxc9a hsp90aa1.1 iars1 isl2a itgb1a jam3b lfng lrrc39 mef2ca meis1b msrb3 mybpc1 mybpc2b myh10 myhz2 mylpfa myo18aa myo18ab myo1cb
neurog1 ngs nme2b.2 notch3 ntn2 pdlim7 plod1a ppp2r3a ptch2 rapsn rbm24b rock2a rpl5a rtn4a sgca smad1 smyd1a smyd1b smyhc1 sox9a stac3 styxl2 tmod4 tnni2a.4 tnnt2c
tnnt3a trim63a unc45b vclb vdac2 vgll4b znf503
